# positive regulation of phosphorylation

Organism: Bos taurus
Source: Gene Ontology annotations
Aspect: biological process
Evidence codes: IEA electronic annotation

Any process that activates or increases the frequency, rate or extent of addition of phosphate groups to a molecule.

Genes annotated directly: involved in, IEA (10):
RIPK1, GLMN, EREG, SDCBP, DSCAM, DHX34, FZD7, WEE2, EGFR, THBS1

Further genes annotated to more specific terms (36):
- ADCYAP1 (adenylate cyclase activating polypeptide 1)
- ARL2BP (ADP ribosylation factor like GTPase 2 binding protein)
- ARRB1 (arrestin beta 1)
- C3 (complement C3)
- CIB1 (calcium and integrin binding 1)
- CIMAP3 (ciliary microtubule associated protein 3)
- CLIP3 (CAP-Gly domain containing linker protein 3)
- CREBL2 (cAMP responsive element binding protein like 2)
- DDRGK1 (DDRGK domain containing 1)
- DSTYK (dual serine/threonine and tyrosine protein kinase)
- ETAA1 (ETAA1 activator of ATR kinase)
- FGF1 (fibroblast growth factor 1)
- FGF2 (fibroblast growth factor 2)
- HES1 (hes family bHLH transcription factor 1)
- HMGA2 (high mobility group AT-hook 2)
- IL15 (interleukin 15)
- IL34 (interleukin 34)
- ITGB1BP1 (integrin subunit beta 1 binding protein 1)
- LEP (leptin)
- LMO4 (LIM domain only 4)
- MAD2L2 (mitotic arrest deficient 2 like 2)
- MAP3K7 (mitogen-activated protein kinase kinase kinase 7)
- MRNIP (MRN complex interacting protein)
- MT3 (metallothionein 3)
- MYDGF (myeloid derived growth factor)
- PPIA (peptidylprolyl isomerase A)
- PTGS2 (prostaglandin-endoperoxide synthase 2)
- RAC1 (Rac family small GTPase 1)
- RACK1 (receptor for activated C kinase 1)
- RAP1A (RAP1A, member of RAS oncogene family)
- RAPGEF2 (Rap guanine nucleotide exchange factor 2)
- RARRES2 (retinoic acid receptor responder 2)
- RHOA (ras homolog family member A)
- STRADA (STE20 related adaptor alpha)
- TIGAR (TP53 induced glycolysis regulatory phosphatase)
- VEGFA (vascular endothelial growth factor A)

Identifier: GO:0042327
Synonyms: up regulation of phosphorylation; up-regulation of phosphorylation; upregulation of phosphorylation
Parent terms: is a regulation of phosphorylation; is a positive regulation of phosphate metabolic process
Regulates: positively regulates phosphorylation
Child terms with annotated genes: positive regulation of protein phosphorylation (32); positive regulation of kinase activity (19)
